Organism: Macaca mulatta
Source: Gene Ontology annotations
Aspect: biological process
Evidence codes: IBA biological aspect of ancestor; IEA electronic annotation

Genes annotated directly (5):
- CFAP91 (cilia and flagella associated protein 91): involved in, IEA
- DNAJB13 (DnaJ heat shock protein family (Hsp40) member B13): involved in, IEA
- HYDIN: involved in, IBA
- RSPH9 (radial spoke head component 9): involved in, IEA
- SPAG17 (sperm associated antigen 17): involved in, IBA

GO term: axonemal central apparatus assembly
The aggregation, arrangement and bonding together of a set of components to form an axonemal central apparatus.
Identifier: GO:1904158
Synonyms: axonemal central apparatus formation
Parent terms: is a cellular component assembly; part of axoneme assembly
